Organism: Canis lupus familiaris
Source: Gene Ontology annotations
Aspect: biological process
Evidence codes: IEA electronic annotation; ISS sequence or structural similarity

Genes annotated directly (3):
- MYH9 (myosin heavy chain 9): involved in, IEA; ISS
- SOX18 (SRY-box transcription factor 18): involved in, IEA
- CDH5 (cadherin 5): involved in, IEA

Further genes annotated to more specific terms (13):
- GPLD1 (glycosylphosphatidylinositol specific phospholipase D1)
- SRF (serum response factor)
- MICALL1 (MICAL like 1)
- EHD4 (EH domain containing 4)
- LOC100856339 (phosphatidylinositol 3-kinase regulatory subunit gamma)
- PACSIN2 (protein kinase C and casein kinase substrate in neurons 2)
- GREM1 (gremlin 1, DAN family BMP antagonist)
- MMRN2 (multimerin 2)
- ADTRP (androgen dependent TFPI regulating protein)
- EPHB4 (EPH receptor B4)
- VEGFA (vascular endothelial growth factor A)
- MIA3 (MIA SH3 domain ER export factor 3)
- EGR3 (early growth response 3)

GO term: blood vessel endothelial cell migration
The orderly movement of an endothelial cell into the extracellular matrix in order to form new blood vessels during angiogenesis.
Identifier: GO:0043534
Parent terms: is a endothelial cell migration
Child terms with annotated genes: cell migration involved in sprouting angiogenesis (14)
